PMBLHIGH HLLOW
Homo sapiens, SignatureDB (Staudt laboratory)

Genes (8):
ADA, CYBB, EVI2B, IL17RB, LMO2, STK17B, TNFRSF17, TNFSF4
